diacylglycerol diphosphate phosphatase activity (GO:0000810)
Homo sapiens, miEAA, GO Annotations indirect mature

microRNAs (15):
- hsa-miR-148a-3p
- hsa-miR-148b-3p
- hsa-miR-152-3p
- hsa-miR-1825
- hsa-miR-186-5p
- hsa-miR-199a-5p
- hsa-miR-199b-5p
- hsa-miR-21-5p
- hsa-miR-26b-5p
- hsa-miR-3925-3p
- hsa-miR-4252
- hsa-miR-455-3p
- hsa-miR-4793-3p
- hsa-miR-508-5p
- hsa-miR-9-5p
